Disease: ectopia lentis with ectopia of pupil
Species: Mus musculus
Database: Alliance of Genome Resources disease annotations
Description: An eye disease characterized by displacement of the lenses and the pupils in association with other ocular anomalies that has material basis in homozygous or compound heterozygous mutation mutation in the ADAMTSL4 gene on chromosome 1q21.2.
Identifier: DOID:0111648
Synonyms: ectopia lentis et pupillae
Parent terms: is a autosomal recessive disease; is a pupil disease; is a Ectopia Lentis
Evidence codes: IEA electronic annotation

Associated genes (1):
- Adamtsl4 (ADAMTS-like 4): implicated via orthology, IEA based on ADAMTSL4 (Hsa), adamtsl4 (Dre)
